heteromeric SMAD protein complex
Danio rerio, Gene Ontology annotations

A protein complex composed of SMAD family proteins, a transcription factor complex which binds to the promoters of target genes and recruits co-activators and histone acetyltransferases, facilitating transcription. Phosphorylation of the non-SMAD4 subunit(s) enables binding of SMAD4 to form heteromeric complexes that enter the nucleus to initiate gene transcription. DNA-binding specificity is conferred by other transcription factors binding to SMAD complexes. Interactions with coactivators or corepressors modulate their transcriptional activity. Can be heterotrimeric or heterodimeric.

Identifier: GO:0071144
Parent terms: is a SMAD protein complex; is a RNA polymerase II transcription regulator complex
Aspect: cellular component
Evidence codes: IBA biological aspect of ancestor

Genes annotated directly: part of, IBA (7):
smad1, smad10a, smad2, smad4a, smad5, smad6a, smad9
